Organism: Drosophila melanogaster
Source: FlyEnrichr library GO Biological Process 2018
Set type: genes annotated to a Gene Ontology biological process

Genes (14):
CG34384, YME1L, HIP-R, Afg3l2, Tob, CG7483, zip, HIP, Trl, HSPC300, Meltrin, Hk, Sec16, eag

Set: protein complex assembly (GO:0006461)
